Organism: Mus musculus
Source: UniBind robust binding sites (part 1 of 6)
Method: ChIP-seq peaks with a well-placed motif match, within 1000 bases of a transcription start site; from most of the collection's experiments

Genes with a site, most supported first (15771):
ENSMUSG00000097797, Tpp2, Tmeff2, Nabp1, Sf3b1, ENSMUSG00000093956, Cnppd1, Retreg2, Nyap2, Rhbdd1, Per2, Hdlbp, Septin2, Sept2, Slc35f5, Zbed6, Zc3h11a, Rgs2, Suco, Dcaf6, Mpc2, Pou2f1, Alyref2, ENSMUSG00000094668, Desi2,
Sde2, Cnih4, Srp9, Trp53bp2, ENSMUSG00000073482, Rrp15, ENSMUSG00000097784, Ppp2r5a, Cited2, Tspyl1, Tube1, Fam229b, Nus1, Ccdc138, Ddx50, Ado, Arid5b, Rhobtb1, A930033H14Rik, Rab36, Mif, Pofut2, Gm10941, Pfkl, Gatd3a,
Bsg, Gm25794, Ptbp1, E130317F20Rik, Tmem259, Atp5f1d, Pip5k1c, Sirt6, Ankrd24, Chst11, Slc41a2, Ikbip, Apaf1, Nr2c1, Ube2n, Osbpl8, Xpot, Ppm1h, Mir8104, Mars1, Spryd4, Smarcc2, Mir8105, Pa2g4, Nudcd3,
A730071L15Rik, Spred2, ENSMUSG00000085665, Bcl11a, Tenm2, Mat2b, Zfp62, Cnot6, Canx, Clk4, Msantd5l, Rmnd5b, Vdac1, Rad50, Rnf187, Iba57, Flcn, ENSMUSG00000087249, Gid4, Atpaf2, Drg2, Alkbh5, Snord49b, Snord49a, 2410006H16Rik,
Ndel1, Tmem107, Bcl6b, Slc25a11, Rnf167, Dhrs13, Dhrs13os, Wsb1, Ap2b1, Taf15, Ddx52, Usp32, ENSMUSG00000095969, Srsf1, Gm11508, Rsad1, Tbkbp1, Pcgf2, Psmb3, Rpl19, Nr1d1, Gm12359, Casc3, Mpp2, Grb2,
Unk, Trim65, Jmjd6, Mettl23, Tnrc6c, Cbx8, Bahcc1, Oxld1, Ccdc137, Mrpl12, Narf, Rab10os, Asxl2, 1110002L01Rik, Laptm4a, Lpin1, Gm31333, Myt1l, Nampt, Arl4a, Arl4aos, Ifrd1, Gm7008, Mir1938, G2e3,
Ralgapa1, ENSMUSG00000046747, ENSMUSG00000092949, Fbxo33, Snapc1, Mthfd1, Gm47525, Max, Atp6v1d, Eif2s1, Susd6, Gm47941, Mideas, Acyp1, Cipc, Slirp, ENSMUSG00000079036, Ptpn21, Gm26839, Cpsf2, Ndufb1, Glrx5, ENSMUSG00000113722, Atg2b, Gskip,
Setd3, Clba1, Esyt2, Gm48079, Ncapg2, D430020J02Rik, Net1, Ryr2, B3galnt2, Cdk13, Yae1d1, Gm48778, H4c1, H3c1, Ripor2, Serpinb6a, Ripk1, Gm33195, Nhlrc1, Cks2, Rnf44, Rab24, Ntrk2, Ercc6l2, Clptm1l,
Ssbp2, Rad17, ENSMUSG00000052293, ENSMUSG00000078941, Cdk7, Kdg4, Mtrex, Dhx29, Lrrc3b, B230110C06Rik, Ecd, Fam149b, Mrps16, Chchd1, ENSMUSG00000097577, Polr3a, Arf4, ENSMUSG00000090861, Lrp10, ENSMUSG00000115767, Mphosph8, Btf3-ps18, Sap18, Mir3077, Extl3,
R3hcc1, Sugt1, Ednrb, Oxct1, ENSMUSG00000087221, Rpl37, Drosha, 6030458C11Rik, Vps13b, Taf2, Myc, ENSMUSG00000093387, ENSMUSG00000116294, Trappc9, Chrac1, Dgat1, Adck5, Maff, Poldip3, Rnu12, Dennd6b, Gm49437, ENSMUSG00000116506, Lmbr1l, Larp4,
ENSMUSG00000100084, Aaas, Gm36246, Hmox2, Ubald1, Glyr1, Ubn1, Rrn3, Rimbp3, Snap29, Pi4ka, Slc7a4, Eif2b5, Pigz, Gm49731, Senp5, Slc49a4, Hspbap1, Naa50, Atp6v1a, Pcnp, Atp5po, ENSMUSG00000087190, Agpat4, Wtap,
Riok2, Gm53028, Hcfc1r1, Thoc6, Srrm2, Abca3, Abca17, Mapk8ip3, Ift140, Cramp1, Atp6v0e, Cuta, Ilrun, Zfp101, Rgl2, Brd2, Abhd16a, Trim39, ENSMUSG00000118642, Aars2, Cul7, Tomm6, Tomm6os, Lrfn2, Sh3gl1,
Kdm4b, Khsrp, Cdc42ep3, Gm17315, Crem, Gm6225, Slc25a46, ENSMUSG00000092124, Wdr36, Nrg2, Diaph1, Hdac3, Rell2, Pcdh1, Kctd16, Kcnn2, Dtwd2, Gm16283, Rnmt, Mims1, Tcf4, Mbd1, Ark2c, Slc66a2, 1810055G02Rik,
Gm36608, Ccdc85b, Mrpl49, Fau, Prdx5, Trmt112, Spindoc, Atl3, Uqcc3, Fth1, Tle4, Zng1, Smarca2, Kif11, Pgam1, Dnmbp, Kazald1, Armh3, 4930505N22Rik, Mxi1, Rpp38, Sec61a2, ENSMUSG00000085818, Pfkfb3, Etl4,
Gad2, Dph7, Grin1, Bmyc, Tmem250, Inpp5e, Gm25541, Gm13421, Gtf3c5, Dolpp1, ENSMUSG00000085397, Stxbp1, Bbs5, Hat1, Pdk1, Zfp385b, Zdhhc5, Cstpp1, Hsd17b12, ENSMUSG00000075020, D430041D05Rik, Dph6, Gm13972, Gpr176, Shc4,
Eid1, Slc20a1, Gm56350, 5330413P13Rik, Shld1, Trib3, Sox12, H13, Rbm39, Rab5if, 5430405H02Rik, Src, Aurka, Cstf1, Dnajc5, Ythdf3, Ttc14, Anxa5, 1810062G17Rik, Mir7009, Abhd18, 6430590A07Rik, Siah2, 4930593A02Rik, Mir8120,
Map9, Rps3a1, Gm37933, Mettl25b, Isg20l2, Iqgap3, Mef2d, Pmvk, 4632404H12Rik, Ube2q1, Hax1, Gm19710, Crtc2, Gabpb2, Gm16740, Txnip, Csde1, Ddx20, Amigo1, Cfap276, Elovl6, Gm35986, Tet2, Gm42567, Tspan5,
Miga1, Rabggtb, ENSMUSG00000065463, Gm43400, Cryz, Tyw3, Zfp292, Unc13b, Ccdc107, Rmrp, Rad23b, Zfp37, Snapc3, Rps6, Atpaf1, Ccdc163, Mmachc, Eif2b3, Kdm4a, Zmpste24, Pabpc4, Akirin1, Cdca8, Airim, Tmem39b,
Gpr3, Slc9a1, Mir5122, Pafah2, Zbtb40, Dnajc16, Kif1b, Eno1, Park7, Ttc34, Cdk11b, Gm16023, Atad3a, Atad3aos, Pex1, Rbm48, Cyp51, 5031425E22Rik, Rheb, Rnf32, Slc5a6, Atraid, Pisd, Nelfa, Rnf4,
Fam193a, Stx18, Rbpj, Ugdh, Ppat, Paics, Utp3, 2010109A12Rik, Ccni, Ccng2, Sec31a, 5430416N02Rik, ENSMUSG00000098711, ENSMUSG00000098793, Gm42690, Cops4, ENSMUSG00000087786, Rpl5, Dipk1a, Coq5, ENSMUSG00000094377, ENSMUSG00000096243, Fam216a, Gpn3, Arpc3,
Atp2a2, Tbl2, Baz1b, Ywhag, Srrt, Cnpy4, Taf6, Eif3b, Daglb, Uspl1, Mm2pr, N4bp2l2, Wasl, LOC118567373, Hilpda, Mest, Ssbp1, Tpk1, Ccdc126, Mturn, Gm28402, Mindy4, Kdm3a, Immt, Gm44771,
Aup1, Htra2, Dctn1, Nr2c2, Syn2, ENSMUSG00000097486, Raf1, ENSMUSG00000107994, Bms1, Zfp248, Iqsec3, M6pr, Clstn3, Grcc10, Rnu7, Gapdh, Magohb, Gm44958, Cdkn1b, Grin2b, Gm26653, St8sia1, Leng1, Gm15929, Zfp444,
1810019N24Rik, Zfp446, Selenow, Calm3, Fbxo46, Opa3, Fosb, Ppp1r13l, Ppp1r37, Clasrp, Pvr, ENSMUSG00000090075, Zfp61, Zfp428, Sertad1, Yif1b, Gm12758, ENSMUSG00000086526, Ptov1, Rps11, Pih1d1, Aldh16a1, Plekha4, Ppp1r15a, Kcnc1,
Spty2d1, Gm32031, Tmem86a, Gm45474, Asb7, Lins1, Gm45169, Blm, Tmem135, Gm44995, Pcf11, Dgat2, Arrb1, Ppme1, C2cd3, Mrpl48, Lrrc51, Mrpl17, Gde1, Mettl9, ENSMUSG00000053358, Aldoa, Dctpp1, Rnf40, Cfap119,
Tial1, Gm32816, Stk32c, Lrrc27, Gm45328, Zfp511, Tubgcp2, Ascl2, Fcor, Gm39121, Kbtbd11, Golga7, Gm45412, Ddhd2, Gm17484, Mak16, Gtf2e2, ENSMUSG00000049476, Saraf, Tusc3, Pcm1, Lrp2bp, Ankrd37, Slc25a4, Ints10,
Yjefn3, Jund, Unc13a, Rbmxl1, Slc10a7, Dnajb1, Fbxw9, A230103J11Rik, Mt1, Phaf1, Matcap1, ENSMUSG00000110611, Cenpt, Slc7a6os, Prmt7, Tango6, Dhodh, Ist1, Glg1, Wwox, Mthfsd, Fsaf1, Gnpat, Irf2bp2, Carm1,
Plppr2, Dcps, Hspa8, Tbcel, Usp2, Gm5617, Rbm7, Pih1d2, Nkapd1, Dixdc1, Skic8, Hmg20a, Peak1, Pkm, Zfp609, Snx1, Morf4l1, U2surp, Gm28424, Atr, 1700065D16Rik, Slc25a36, Tex264, Rassf1, Ifrd2,
Gm16343, Kif9, Klhl18, Mlh1, Epm2aip1, Trank1, Fbxl2, Xylb, Fyco1, Gm5124, Pdk3, Pgk1, Cdkl5, Piga, Mid1, G530011O06Rik, Pcmtd1, Sntg1, Ptp4a1, Zfp451, Imp4, Vma22, Unc50, Coa5, Mrpl30,
Mitd1, Rpl31, ENSMUSG00000060424, Pou3f3, Gm20646, Tex30, Ercc5, Gm31812, Osgepl1, Coq10b, ENSMUSG00000103030, 1700066M21Rik, 4930558J18Rik, Ndufb3, Hycc2, Cflar, Bmpr2, Abi2, Ccnyl1, 2810408I11Rik, Ikzf2, Tmem169, Pecr, Aamp, Pnkd,
Ctdsp1, Cnot9, Usp37, Zfp142, Bcs1l, Abcb6, Ankzf1, Atg9a, Gmppa, Obsl1, Wdfy1, ENSMUSG00000104497, Mrpl44, Cul3, Nucleolin, ENSMUSG00000073627, Dis3l2, Hjurp, Gm36970, Gm28199, Ube2f, Capn10, Bok, Zcchc2, Gm7160,
Kdsr, Tsn, Dbi, 3110009E18Rik, Actr3, Ubxn4, Pfkfb2, Gm29427, Slc41a1, Rabif, Uchl5, Ro60, Tpr, Odr4, 1700025G04Rik, Tor1aip1, Tor1aip2, Abl2, ENSMUSG00000049881, Rasal2, Brinp2, Rabgap1l, Vamp4, Mettl18, Firrm,
Nme7, Blzf1, Creg1, Gm26665, Usf1, ENSMUSG00000091993, Cep170, Sdccag8, Cox20, ENSMUSG00000086350, Parp1, Nvl, Enah, Degs1, Dusp10, 1700056E22Rik, Mtarc2, Mark1, Eprs1, ENSMUSG00000097261, Tgfb2, Gm29491, Tatdn3, Nsl1, Atf3,
D730003I15Rik, Ints7, Dtl, Slc30a1, 1700034H15Rik, A130010J15Rik, Plxna2, ENSMUSG00000099208, Syne1, Lrp11, Lats1, Utrn, Hivep2, Tnfaip3, Ifngr1, Rps12, Gm23130, Hddc2, Rnf217, Dse, Rev3l, Traf3ip2os1, Slc60a2b, ENSMUSG00000097890, Rpf2,
Gtf3c6, ENSMUSG00000065870, Snord3a, Cdk19, ENSMUSG00000038491, Fig4, Ak9, Snx3, Cd24a, Grik2, Serinc1, Ranbp2, P4ha1, Dnajb12, Ddit4, Eif4ebp2, Sar1a, ENSMUSG00000112581, Hk1, Hk1os, Supv3l1, 4930507D05Rik, Vps26a, Kifbp, ENSMUSG00000105203,
Slc25a16, Hnrnph3, Pbld2, Reep3, Jmjd1c, Zfp365, Ube2d1, Zwint, Gnaz, Adarb1, Sumo3, Gm49325, Trappc10, Rnf126, ENSMUSG00000095615, Cbarp, Dazap1, Csnk1g2, Mob3a, Izumo4, Dot1l, Sf3a2, Plekhj1, Apba3, Mrpl54,
Cactin, Ncln, ENSMUSG00000112110, Tcp11l2, Mterf2, Cry1, Hsp90b1, ENSMUSG00000092686, Ttc41, Actr6, Anks1b, Tmpo, Metap2, Fgd6, Vezt, Gm49628, Btg1, Tmtc2, Gm15663, Ccdc59, Mettl25, Ppfia2, Krr1, Tbc1d15, Rab21,
ENSMUSG00000112301, Thap2, Kics2, Gm30539, Tsfm, Mettl1, Eef1akmt3, Tspan31, A730063M14Rik, Ddit3, ENSMUSG00000092384, LOC139637967, Ptges3, Coq10a, Esyt1, Gm29585, Dnajc14, Patz1, Morc2a, Tug1, Pes1, Ewsr1, Rhbdd3, Kremen1, Xbp1,
Ccdc117, Urgcp, Ube2d-ps, Ogdh, Snora9, Snhg15, Tbrg4, Tns3, Hus1, Sec61g, Plek, Cnrip1, Rab1a, Slc1a4, Sertad2, Peli1, Ehbp1, Pus10, Pex13, ENSMUSG00000085167, Mtif2, Rps27a, Clhc1, Nprl3, Npm1,
Pwwp2a, Rnf145, Clint1, Rack1, Gm25296, Mapk9, Rnf130, Zfp2, Hnrnpab, Xtbd1, 9530068E07Rik, Cdc42se2, Slc36a1, Mfap3, Fam114a2, Galnt10, Zfp672, Sh3bp5l, H2bc27, Guk1, Rai1, Top3a, Smcr8, Dhrs7b, Natd1,
Map2k3, Map2k3os, Gm45605, B9d1, ENSMUSG00000060808, Ubb, ENSMUSG00000087120, Zfp286, Tvp23b, Per1, Rnf227, Eif4a1, Senp3, Tnfsf13os, Nlgn2, Tmem256, Slc2a4, Kif1c, Inca1, Zfp3, Wscd1, Spns2, Zzef1, Cyb5d2, Cluh,
Sgsm2, Tsr1, Rpa1, Smyd4, Mir22hg, Timm22, Phf12, Spag5, Ift20, Tnfaip1, Tmem97, Nlk, Ksr1, ENSMUSG00000084969, Pex12, Ggnbp2, Appbp2os, Appbp2, Rnft1, Cltc, Ska2, Prr11, Rad51c, Tex14, Hlf,
Utp18, Mbtd1, Slc35b1, Gm29477, Ube2z, Mrpl45, Snora21, Rpl23, Smarce1, Eif1, Psme3, Rpl27, Dusp3, Cfap97d1, Adam11, Eftud2, Dnaaf19, Hexim2, Gosr2, C130046K22Rik, Mapt, Ddx42, Ccdc47, Ddx5, Cep95,
Nol11, Cacng4, ENSMUSG00000087184, Map2k6, Mtnap1, Vcf1, Nt5c, Tmem94, Srp68, Rnf157, Prpsap1, Usp36, Cant1, Rptor, P4hb, Rac3, Ogfod3, Hexd, Foxk2, Tbcd, Rab10, Dtnb, Itsn2, Gm3625, Wdcp,
Atad2b, Pum2, Ttc32, Nbas, Trib2, ENSMUSG00000097580, Ntsr2, Nol10, ENSMUSG00000114024, Adam17, Gm49586, Klf11, Mboat2, 2900060N12Rik, Gm47733, Cbll1, Gm29541, Dus4l, Cog5, Atxn7l1, Nrcam, Strn3, ENSMUSG00000064489, ENSMUSG00000064663, Ppp2r3c,
Prorp, Mia2, Mdga2, Rps29, ENSMUSG00000099021, ENSMUSG00000105788, ENSMUSG00000106279, 9330151L19Rik, Gm49383, Sav1, Nin, Ppm1a, Rhoj, Zbtb1, Zbtb25, Hspa2, 4930426I24Rik, Fntb, Churc1, Gphn, Gm48226, Rad51b, Actn1, Slc8a3, Psen1,
Numb, Acot2, Entpd5, Bbof1, Dlst, Irf2bpl, Gstz1, Pomt2, Galc, Gm47439, Kcnk10, 1700064M15Rik, Efcab11, Tdp1, Gm36756, D130020L05Rik, Ppp4r3a, Trip11, ENSMUSG00000093579, Golga5, Itpk1, Lyset, Moap1, ENSMUSG00000088789, Bcl11b,
ENSMUSG00000097847, Yy1, Gm34220, Slc25a29, Ppp2r5c, ENSMUSG00000113361, Traf3, ENSMUSG00000103898, Crip2, Zfp386, Itgb8, Gdi2, Asb13, Heatr1, Ero1b, Mplkip, Sugct, Amph, Zscan26, Zfp322a, Abt1, H4c8, Gm11335, H4c3, Sox4,
Wrnip1, Tubb2b, Gm15908, Fars2, Lyrm4, ENSMUSG00000114800, Ssr1, Snrnp48, Ranbp9, Gm47781, Jarid2, Nup153, Fam120a, Bicd2, Cenpp, Nol8, Shc3, Gadd45g, Nfil3, Prr7, Ddx41, ENSMUSG00000114633, B230219D22Rik, Ubqln1, Isca1,
Fancc, ENSMUSG00000102282, Cdk20, ENSMUSG00000113696, Gm28557, Zfp87, Gm26965, Srd5a1, Nsun2, Ube2ql1, Sdha, Ccdc127, Rhobtb3, ENSMUSG00000114401, 9330111N05Rik, Gm4211, Lysmd3, Gm55122, Ccnh, Hmgcr, Fcho2, Tnpo1, Srek1, Rgs7bp, Dimt1,
Rab3c, Ccno, Snx18, Hmgcs1, Zbtb35, Kctd6, Ptprg, Il3ra, Thrb, Zswim8, Ap3m1, Adk, Gm32307, Tasor, Pbrm1, Gnl3, Uqcc5, Bap1, Phf7, Ncoa4, Ogdhl, Mapk8, Bmpr1a, Grid1, Nrg3,
Ero1a, Ddhd1, Mir5131, Gmfb, ENSMUSG00000115410, Wdhd1, Socs4, Gm49150, Pip4p1, Zfp219, Gm49086, Prmt5, Dcaf11, ENSMUSG00000053588, Tm9sf1, Gm49747, Rabggta, Pspc1, Rcbtb1, ENSMUSG00000101797, Tnfrsf19, ENSMUSG00000115627, Kpna3, Fam124a, Ints6,
Hmbox1, Ints9, Zfp395, Gm48449, Dpysl2, Gm5464, Bnip3l, Kctd9, Cdca2, Chmp7, Rhobtb2, Bin3, Gtf2f2, Tsc22d1, Rgcc, Kbtbd7, Tdrd3, Commd6, Uchl3, Gpc6, Tgds, Gpr180, Rap2a, Ipo5, Clybl,
Ttc33, ENSMUSG00000087532, Rictor, Lifr, Slc1a3, Zfr, Fbxl7, Dap, Marchf6, Cct5, Atpsckmt, Polr2k, Spag1, Ywhaz, Ncald, Ubr5, Gm49312, Klf10, Atp6v1c1, Slc25a32, Dcaf13, Lrp12, Eif3e, Eny2, Nudcd1,
Ext1, Samd12, Zhx2, Tmem65, Sqle, Trib1, ENSMUSG00000097493, Lratd2, Eef1d, Tigd5, Zfp623, Puf60, Cpsf1, C030006K11Rik, Arhgap39, Rbfox2, ENSMUSG00000116413, Eif3d, Tst, Mpst, Gm36738, Elfn2, Triobp, Gtpbp1, Rpl3,
Tnrc6b, Gm49512, St13, Xpnpep3, Ep300, ENSMUSG00000080527, Xrcc6, Desi1, Srebf2, Smdt1, Samm50, Phf21b, Siral2, Sco2, Pdzrn4, Arid2, Scaf11, Pfkm, Asb8, Ccnt1, ENSMUSG00000091050, Tuba1b, ENSMUSG00000116223, Spats2, Prpf40b,
Asic1, Smarcd1, Nr4a1, Espl1, Gm49479, ENSMUSG00000052414, Atf7, Cbx5, Hnrnpa1, Zfp263, Naa60, Gm20695, ENSMUSG00000005983, Ift38, ENSMUSG00000103481, Tfap4, Pam16, Carhsp1, Hapstr1, Zc3h7a, Marf1, Mir484, Spidr, Yars2, Mapk1,
Sdf2l1, Tmem191, Slc25a1, Ranbp1, Trmt2a, Yeats2, Abcc5, Abcf3, Gm15760, Ephb3, Magef1, Vps8, Etv5, Eif4a2, Rfc4, ENSMUSG00000116733, A230028O05Rik, Hes1, Fam43a, Xxylt1, Bdh1, Gm15743, Gm46560, Ncbp2, Ncbp2as2,
Rnf168, Rubcn, Fyttd1, Iqcg, Rpl35a, Snx4, Zfp148, 1700007L15Rik, Pdia5, Fam162a, Mix23, Eaf2, Golgb1, Gm49599, Tmem39a, Cd47, Nfkbiz, Nxpe3, Tfg, Gbe1, Mir99ahg, Mrpl39, Jam2, Cct8, B130034C11Rik,
Cfap298, ENSMUSG00000116607, Synj1, Son, Gart, Smim11, Rcan1, Cbr1, Hlcs, Vps26c, Dyrk1a, Psmg1, Get1, Arid1b, Snx9, Dynlt1f, Ezr, Mpc1, ENSMUSG00000117290, Qki, Mrpl18, Tcp1, Afdn, Lnpep, Ppp2r1a,
Gm49761, Ccnf, E4f1, Pgp, Mlst8, Msrb1, Hagh, Fahd1, Mrps34, Eme2, Nme3, Uqcc4, Ube2i, Cacna1h, Capn15, 1700022N22Rik, Mrpl28, Dusp1, Mir3083, Taf11, Anks1, ENSMUSG00000117050, Pim1, Zfand3, Gm50019,
Btbd9, Gm50240, Ndufv3, Hsf2bp, Rrp1b, Wiz, Zfp952, Zfp81, Hnrnpm, Ndufa7, Rps28, Hsd17b8, Rnf5, Neu1, 1110038B12Rik, Gm25744, Vars1, Bag6, Ddx39b, Tubb5, Mdc1, Mrps18b, Ppp1r10, Gnl1, Prr3,
Polr1has, Polr1h, Hsp90ab1, Vegfa, Polr1c, Yipf3, Lrrc73, Abcc10, Ttbk1, Cul9, Ccnd3, Rab5a, Sgo1, Pot1b, Yju2, Gm16712, Mydgf, Uhrf1, Lonp1, Ndufa11, Vmac, Dus3l, Fer, A930002H24Rik, Vapa,
Ralbp1, ENSMUSG00000117335, Ankrd12, Zbtb14, ENSMUSG00000073374, Wdr43, ENSMUSG00000117637, Ehd3, Birc6, Atl2, Srsf7, Ttc39d, ENSMUSG00000117375, Thada, Lrpprc, Rhoq, Msh6, Nrxn1, Gm1976, Epc1, Wac, ENSMUSG00000117505, Ccny, Thoc1, Usp14,
Esco1, Mib1, Npc1, Osbpl1a, Ss18, Cdh2, Asxl3, Zfp397, Polr2d, Gm26533, Iws1, Stard4, Nrep, Gm10549, Fam53c, Hspa9, Gm41693, Pura, Ndufa2, Ik, Hars1, Hars2, Pcdhgc3, BC037039, Rnf14,
Gm23205, Gm4221, Lmnb1, Smim3, Hmgxb3, Ppargc1b, Csnk1a1, Pcyox1l, Napg, Txnl1, Atp8b1, Nedd4l, ENSMUSG00000114210, Zfp532, Prelid3a, Seh1l, Gm26910, Smad2, Hdhd2, Haus1, Naa12, Txnl4a, Zfp516, Timm21, Fbxo15,
Tesmin, Kmt5b, Lrfn4, Rce1, Rbm4b, Yif1a, Eif1ad, Banf1, Fam89b, Malat1, Gm37376, Cdc42ep2, Kcnk4, ENSMUSG00000099923, Lgals12, Nxf1, Ints5, Ganab, Tut1, Eef1g, Fads1, Ddb1, Tkfc, Tmem109, Osbp,
Dtx4, Zfp91, Lpxn, Gm44505, Gm50348, 1110059E24Rik, Abhd17b, Klf9, Apba1, Fxn, Plpp6, Spata6l, Uhrf2, Atad1, Ppp1r3c, Cpeb3, Zdhhc16, Exosc1, Cutc, Cox15, Erlin1, Ldb1, Nolc1, Fbxl15, Cnnm2,
Taf5, Pdcd11, Atp5mk, Sorcs3, Add3, Smndc1, ENSMUSG00000117768, Zdhhc6, Vti1a, Ccdc186, Gm50285, Atrnl1, Eno4, Grk5, Csf2ra, Nmt2, Meig1, Camk1d, Nudt5, Cdc123, Gm13261, Gm37975, Stam, Stamos, Arl5b,
Nsun6, Acbd5, Cacna1b, Nrarp, Nelfb, Tubb4b, Man1b1, Phpt1, Ajm1, Nacc2, Dipk1b, Slc2a6, Wdr5, Ddx31, Gtf3c4, Ttf1, Med27, Odf2, Tbc1d13, Endog, Spout1, Ntmt1, Fnbp1, Pomt1, ENSMUSG00000086216,
Ciz1, Slc25a25, Niban2, Gm13523, Slc2a8, Psmd5, Phf19, Rabgap1, Zbtb26, Zbtb6, Lhx2, Nek6, Nr6a1, Ppp6c, Zeb2, Zeb2os, Wdsub1, Marchf7, Mettl5, ENSMUSG00000085735, Gad1, Gorasp2, Gm26558, Metap1d, Sp9,
Atf2, Hnrnpa3, Gm24574, Osbpl6, Neurod1, Itprid2, Zc3h15, Ptprj, Fnbp4, Kbtbd4, Ndufs3, Pacsin3, Arfgap2, Ambra1, Dgkz, ENSMUSG00000087018, Cry2, Slc35c1, Ext2, Iftap, Slc1a2, Caprin1, Hipk3, Mpped2, Kcna4,
Meis2, G630016G05Rik, Spred1, Rmdn3, Gchfr, Oip5os1, Vps39, Mapda, Lcmt2, Gatm, Sema6d, Dut, Ap4e1, Ciao1, Tmem127, Stard7, ENSMUSG00000103957, Mtln, Anapc1, Zc3h8, Chchd5, Nop56, Snord110, Mrps26, 4930473A02Rik,
Adissp, Ap5s1, Rnf24, Mcm8, Trmt6, Crls1, Gm14104, Dtd1, Gzf1, Entpd6, Zcchc3, 6820408C15Rik, Asxl1, 2500004C02Rik, Eif2s2, Epb41l1, Rbl1, Ghrh, Blcap, Dhx35, Mafb, Srsf6, Ift52, Tox2, Oser1,
ENSMUSG00000099632, Zfp335, Zfp335os, Slc35h1, Elmo2, Gm14267, Prex1, Kcnb1, 1110018N20Rik, Rbm38, Vapb, Psma7, Ss18l1, Osbpl2, Rgs19, Mrps28, Zfp704, Fabp5, Armc1, Hltf, Rpl22l1, ENSMUSG00000103827, Mynn, Prkci, Pik3ca,
Zfp639, Actl6a, Gm42693, Afg2a, Nudt6, Spry1, Gm42922, Pgrmc2, Noct, Rab33b, Gm38160, Lhfpl6, Gm42901, Nhlrc3, Proser1, Rfxap, Wwtr1, Rnf13, Dhx36, Slc33a1, Tiparp, 4931440P22Rik, Ccnl1, Gm37305, Fstl5,
Plrg1, Tmem131l, Trim2, ENSMUSG00000074513, Fbxw7, Sh3d19, Lrba, Etv3, Prcc, Hdgf, 1700113A16Rik, Cct3, Tsacc, Ubqln4, Ash1l, Dap3, Adam15, Rfx5, Anp32e, Bola1, H2ac18, Gm20634, ENSMUSG00000105610, H4c14, Pex11b,
Gm42957, Atp1a1, Trim33, Rsbn1, Slc16a1, Dram2, Cept1, Lrif1, Kcna2, Strip1, ENSMUSG00000078604, Ahcyl1, Gstm1, Elapor1, Gpsm2, Prpf38b, Rnpc3, Slc72a1, Agl, Fnbp1l, Usp53, Ap1ar, Gm43653, Gar1, Ostc,
Ints12, Gstcd, Ube2d3, 4930539J05Rik, Adh5, Ddah1, Bcl10, Gm43573, Dnajb4, Fubp1, Zzz3, Pigk, Negr1, ENSMUSG00000085084, Zranb2, ENSMUSG00000105834, Depdc1a, Ubxn2b, Ccne2, Pdp1, 1700123M08Rik, Runx1t1, Tmem64, Nbn, Osgin2,
Ndufaf4, Ankrd6, Slc35a1, C9orf72, ENSMUSG00000084828, Smu1, Nfx1, Ubap2, Sigmar1, Rusc2, Tesk1, Tln1, Creb3, Clta, Shb, Trmo, Tbc1d2, Nr4a3, Zfp189, Mrpl50, Rnf20, Smc2, Smc2os, Abca1, Elp1,
Abitram, Epb41l4b, Ecpas, Ugcg, Prpf4, Cdc26, Pole3, 4933430I17Rik, Brinp1, Tle1, C630043F03Rik, Kdm4c, ENSMUSG00000085482, Haus6, Elavl2, Jun, ENSMUSG00000085710, Itgb3bp, Pgm1, E130102H24Rik, Ak4, Dnajc6, Plpp3, Cimap2, Btf3l4,
Txndc12, Elavl4, Efcab14, Lrrc41, Uqcrh, ENSMUSG00000028698, Gpbp1l1, Atp6v0b, Ipo13, Ebna1bp2, Cfap57, Hivep3, Ctps1, Rlf, Cap1, Mfsd2a, ENSMUSG00000086443, Rragc, Gm12905, Utp11, Map7d1, Adprs, AU040320, Ncdn, Yars1,
S100pbp, Khdrbs1, Ptp4a2, Pum1, Phactr4, Eya3, Arid1a, Cep85, Stmn1, ENSMUSG00000092812, Maco1, Syf2, Ephb2, Usp48, Rap1gap, Mrto4, Emc1, Iffo2, Gm13031, Crocc, Necap2, Fbxo42, ENSMUSG00000085922, Mad2l2, Mtor,
Tardbp, Ube4b, H6pd, Rere, Camta1, Phf13, Kcnab2, Nphp4, Pank4, Sdf4, B3galt6, Gm16008, Agrn, Noc2l, Krit1, Ankib1, Cldn12, Rundc3b, Tmem243, Pclo, Gnai1, ENSMUSG00000086769, Fastk, Smarcd3, Galnt11,
ENSMUSG00000054116, 1700096K18Rik, Insig1, Ube3c, Zfp513, Ift172, Rbks, Babam2, Fosl2, Nsd2, Nat8l, Mxd4, Nop14, Grk4, Htt, H2af-ps1, Bod1l, Tapt1, Gm42984, Qdpr, Lcorl, ENSMUSG00000105459, Pcdh7, 4932441J04Rik, Rfc1,
Lias, Rpl9, Gm43552, Smim14, ENSMUSG00000107195, ENSMUSG00000106768, Tmem33, Gm40314, Guf1, ENSMUSG00000107291, Gabra2, Nfxl1, Kit, Aasdh, Polr2b, Noa1, Adgrl3, Ythdc1, G3bp2, Uso1, Nup54, Septin11, Gm43173, Cnot6l, Antxr2,
Gm42759, Lin54, ENSMUSG00000088742, Gm26519, Btbd8, Tmem175, Gak, Gtpbp6, Golga3, ENSMUSG00000086247, Ddx51, Noc4l, Chek2, Hscb, Pitpnb, ENSMUSG00000099219, Gm27680, E130006D01Rik, Tpst2, Sart3, Ssh1, Fam222a, Mlec, Acad12, P2rx4,
Tmem120b, Mphosph9, Mtrfr, Gtf2h3, Eif2b1, Tctn2, Ran, Psph, Cct6a, Vkorc1l1, Asl, Crcp, Galnt17, Gtf2ird2, Gtf2ird1, Gm42882, Abhd11, Stx1a, Bcl7b, Tmem120a, Plod3, Znhit1, Slc12a9, Agfg2, Mepce,
Ap4m1, Mcm7, Mblac1, Gpc2, Stag3, Gm43720, A430033K04Rik, Chlsn, Brat1, Amz1, Sdk1, Foxk1, Slc29a4, Tnrc18, Fbxl18, Kdelr2, Gm20635, Rac1, Cdk8, Usp12, ENSMUSG00000104845, Rpl21, Pan3, Slc7a1, Gm42791,
5930430L01Rik, Gm15408, Tex26, Hsph1, Ppp1r9a, Mios, Ing3, Gcc1, Prrt4, Tspan33, Nrf1, Lncpint, Creb3l2, Kdm7a, Gm49041, Tmem178b, Gm26833, Zfp786, Zfp398, Lrrc61, Tra2a, Cycs, 5430402O13Rik, Hnrnpa2b1, Cbx3,
Avl9, Lancl2, Vopp1, Snca, Prdm5, ENSMUSG00000085689, Gng12, ENSMUSG00000053442, Rmnd5a, Polr1a, Ptcd3, Lrrtm1, Pole4, 1700003E16Rik, Wdr54, Tet3, B230319C09Rik, Cct7, Pradc1, C87436, Pcbp1, 1600020E01Rik, Aplf, E230015B07Rik, Rab7,
Sec61a1, Gm44430, Mgll, ENSMUSG00000097730, Klf15, Slc6a6, Rbsn, ENSMUSG00000097834, Crbn, Itpr1, Bhlhe40, 0610040F04Rik, Irak2, Tatdn2, Tamm41, Tmcc1, Kdm5a, Cecr2, Slc25a18, Necap1, Cdca3, Usp5, Pianp, Rad51ap1, Ferry3,
Tulp3, Gm26770, Itfg2, Gabarapl1, ENSMUSG00000097675, Smim10l1, Etv6, Mansc1, Lockd, Atf7ip, Gm44140, Pyroxd1, Sox5, Mrps35, Sinhcaf, Myadm, Cnot3, ENSMUSG00000085039, Tsen34, Mboat7, Leng8, D030047H15Rik, Leng9, Ppp1r12c, Ppp6r1,
Gm44878, Hspbp1, Ube2s, Zfp524, Fiz1, Gm44973, U2af2, Gm45133, Zfp667, ENSMUSG00000098900, ENSMUSG00000110105, Clcn4, Mir5620, Zscan22, Zbtb45, Trim28, Lig1, Zswim9, Nop53, ENSMUSG00000093249, Npas1, Arhgap35, Gm44698, Polr1g, Tomm40,
Zfp180, Zfp94, Smg9, Irgq, Gm53033, Rps19, Atp1a3, Pafah1b3, B9d2, Itpkc, Sertad3, Map3k10, Fbl, ENSMUSG00000109015, Eid2, Plekhg2, Hnrnpl, Gm44702, Ech1, Dpf1, Zfp420, Zfp27, Mir7668, Zfp383, Zfp568,
Tbcb, Polr2i, Nfkbid, ENSMUSG00000109467, Aplp1, Prodh2, Usf2, ENSMUSG00000097750, Gramd1a, Garre1, Kctd15, Rgs9bp, Ankrd27, Zfp536, Uri1, Pop4, Gm28453, 1700028J19Rik, 2410002F23Rik, Gm28496, Emc10, Garin5a, Pold1, Zfp473, Vrk3,
Fuz, Prr12, Ppfia3, Mtag2, Gm45619, Snrnp70, Gys1, Ruvbl2, Bax, Nucb1, Sphk2, Rpl18, Cyth2, Gm45444, Sergef, Gtf2h1, Hps5, Ldha, Tsg101, Zdhhc13, Nav2, Fancf, Otud7a, 4930554H23Rik, Klf13,
Mtmr10, Gm45212, Mphosph10, Mcee, Apba2, Nsmce3, Chsy1, Synm, Gm45102, Igf1r, Arrdc4, Rgma, A730056A06Rik, Fam174b, ENSMUSG00000091890, AU020206, Det1, ENSMUSG00000108791, Polg, ENSMUSG00000108599, ENSMUSG00000108616, Sema4b, Rccd1, Sec11a, Whamm,
Mex3b, ENSMUSG00000109383, Hikeshi, Eed, E230029C05Rik, Crebzf, Gm15412, Nars2, C230038L03Rik, Ndufc2, Tsku, Emsy, Uvrag, Gm45185, Gdpd5, Coa4, Rab6a, Fchsd2, Numa1, Xntrpc, Rnf121, Xndc1, Cavin3, Gm45667, Rpl27a,
Tmem41b, Wee1, Sbf2, Usp47, Psma1, Nucb2, Xylt1, Gm45153, Syt17, Coq7, Thumpd1, Eef2k, Polr3e, Atxn2l, Eif3c, Gm25579, Tmem219, Mylpf, Tbc1d10b, Zfp553, Zfp764l1, Srcap, Fbxl19, Stx4a, Zfp668,
Fus, ENSMUSG00000108713, Tacc2, Acadsb, Ikzf5, Chst15, Edrf1, 9430038I01Rik, Glrx3, Bnip3, B4galnt4, Ptdss2, Phrf1, Taldo1, Rplp2, Pnpla2, Mrpl23, Fgf15, LTO1, Bc1, Evi5l, Prr36, Map2k7, Gm49320, Ccl25,
Elavl1, Cers4, Gm7461, Gm6410, Tubgcp3, 4931415C17Rik, Cul4a, Pcid2, Rasa3, Cln8, Agpat5, Atp7b, Alg11, Polb, Lsm1, Bag4, Hgsnat, Dctn6, Dusp4, Lonrf1, Fgf20, Mir7666, Stox2, Rwdd4a, Trappc11,
Gpm6a, Sap30, Mfap3l, ENSMUSG00000109930, Clcn3, ENSMUSG00000045746, Tll1, Klhl2, Atp6v1b2, Slc18a1, Ndufa13, Cope, Ddx49, Ell, ENSMUSG00000080058, Rab3a, Pik3r2, ENSMUSG00000100691, Map1s, Mrpl34, Pgls, Tpm4, Eps15l1, Gm45779, Med26,
Nr3c2, ENSMUSG00000074235, Mmaa, ENSMUSG00000097174, Smad1, Gab1, ENSMUSG00000109587, Tbc1d9, ENSMUSG00000074228, Adgrl1, Nfix, Farsa, Mast1, Get3, Itfg1, Phkb, Rpgrip1l, Fto, Gm30606, Ciapin1, Coq9, Cfap20, Cnot1, 4930513N10Rik, Ciao2b,
Thap11, Nfatc3, Pla2g15, Cog8, Nip7, Txnl4b, Dhx38, Ap1g1, Cmtr2, Zfp1, Gabarapl2, Cdyl2, Map1lc3b, Zcchc14, Klhdc4, ENSMUSG00000077421, Banp, Gm27011, Cdt1, Aprt, Ankrd11, Tcf25, Rab4a, Taf5l, Pgbd5,
Arv1, Ttc13, Egln1, Kcnk1, Tomm20, Kbtbd3, Aasdhppt, Birc2, Cep295, Zfp317, Zfp560, ENSMUSG00000110910, Fbxl12, Ubl5, Ppan, Raver1, ENSMUSG00000086016, ENSMUSG00000111497, Prkcsh, Odad3, Ecsit, Rp9, Septin7, Prdm10, 4930517E14Rik,
Nfrkb, Srpra, Foxred1, Hyls1, Pate2, Stt3a, Gm26787, Fez1, Hepacam, ENSMUSG00000111726, Sc5d, H2ax, ENSMUSG00000105072, Gm48853, Hmbs, Vps11, Rps25, Trappc4, Gm47204, Arcn1, 4833428L15Rik, Cadm1, Rexo2, Usp28, Ncam1,
Dlat, Ddx10, Acat1, Cul5, Gm16124, Tspan3, Gm47175, Snupn, Rpp25, Ulk3, Sema7a, ENSMUSG00000111147, Fem1b, Aagab, Iqch, Spg21, Trip4, Ppib, Rab8b, Tpm1, Mindy2, Gm10642, Gm27255, Nedd4, Atosa,
Mapk6, 4933433G15Rik, Tmod3, Gclc, Fbxo9, Cilk1, Elovl4, Tent5a, Ube3d, Ripply2, Nt5e, Snhg5, Tmed3, 4930524O08Rik, Rasgrf1, Plod2, B430319G15Rik, Pccb, Rbm6, Dag1, Usp4, P4htm, Slc26a6, Cdc25a, Map4,
Elp6, Stt3b, Azi2, Oxsr1, Higd1a, ENSMUSG00000111079, Ppp2r3d, Gpkow, Ftsj1, Fundc1, Kdm6a, Wdr44, Rab33a, Ikbkg, Fam3a, Dkc1, Mtcp1, Brcc3, Cmc4, Fam90a1b, Apoo, Snx12, Ftx, 2810403D21Rik, Armcx1

Transcription factor: Arnt2 (aryl hydrocarbon receptor nuclear translocator 2)
